Disease: Brody myopathy
Species: Drosophila melanogaster
Database: Alliance of Genome Resources disease annotations
Description: A neuromuscular disease is characterized by difficulty relaxing muscles and muscle stiffness following exercise or other strenuous activity and is located in skeletal muscles.
Identifier: DOID:0050692
Synonyms: autosomal recessive Brody myopathy; Brody disease
Parent terms: is a atrophic muscular disease
Evidence codes: IEA electronic annotation

Associated genes (1):
- SERCA (Sarco/endoplasmic reticulum Ca(2+)-ATPase): implicated, CEA (P{TRiP.JF01948}unspecified) PMID:30688039; CEA (P{TRiP.HMS02878}unspecified) PMID:30688039 | implicated via orthology, IEA based on ATP2A1 (Hsa), atp2a1 (Dre)
